# female pronucleus

Organism: Drosophila melanogaster
Source: Alliance of Genome Resources curated wild-type expression

The innermost of the four oocyte haploid nuclei after the second meiotic division following fertilization. The other 3 nuclei form the polar body nuclei. The female pronucleus migrates to the center of the embryo to fuse with the male pronucleus.

Genes expressed here (6):
- cid (centromere identifier): (fertilized egg stage, immunohistochemistry) PMID:11735001
- fs(1)Ya (female sterile (1) Young arrest): (embryonic stage, immunohistochemistry) PMID:8174776
- His2Av (Histone H2A variant): (fertilized egg stage, immunohistochemistry) PMID:11735001
- His4:CG31611 (histone H4): (fertilized egg stage, immunohistochemistry) PMID:11735001
- PCNA (Proliferating cell nuclear antigen): (fertilized egg stage, immunohistochemistry) PMID:11735001
- PolA2 (DNA polymerase alpha subunit 2): (fertilized egg stage, immunohistochemistry) PMID:11735001

Identifier: FBbt:00000050
Parent terms: is a pronucleus
